Gene list: PMC10329393-40104 2023 893 MOESM6 ESM.xlsx-up-Unnamed 9
Species: Homo sapiens
Database: Enrichr library Rummagene signatures
Study: PMC10329393
Set type: gene sets mined from supplementary tables of open-access papers
Resource: https://rummagene.com/

Labelled up (1306):
INTS6, KLF3, NLRP1, UBE2F, ZDHHC4, TSHZ3, PLPP1, ASIC1, CEP170, TDRP, OSBP2, APP, CACNB1, BRCC3, AP4E1, FOXM1, RAB26, ITCH, GTPBP10, CLK3, TMLHE, PTPRK, DTNA, MCCC1, UBAC1,
HDHD2, UBC, CHMP1A, PMS2, CLOCK, RBM48, NCALD, SLC44A1, SIN3A, TRIP11, CC2D1A, ADARB1, FYB1, LYRM2, EMC1, RALGAPA1, OGG1, RUSC1, KCTD3, LGR5, FAAP20, CLDND1, IFT122, NEK1, MSR1,
CCDC172, IL33, PRKCD, ARHGEF10, STARD8, RET, FZD5, NDUFS3, ANKRD52, NEXN, TMEM39A, CEP85L, UGT1A5, ASIP, RUFY2, RASAL3, EMSY, B9D2, SOX5, CFH, ABLIM1, GRAMD2A, GABBR2, CBX3, BCAR3,
ARAP2, STAC3, NCOA7, PDE9A, EZH2, IQCB1, TMEM14C, CLCN5, BNC1, PRPF31, ARFIP2, PLSCR3, CD164, FAM221A, STAT5B, TIGD4, ZDHHC1, CD4, RABGAP1L, ECT2, DEDD2, CLIP1, TMEM50A, MGST1, PNPLA8,
ATP8B4, PCNX1, EFCAB11, BIN2, CPSF1, VPS37D, TMEM14DP, KRT25, HOXA5, NUDT13, BRD10, PDXDC1, CRHR2, KIF13A, ATRX, ARHGEF5, C2, CBX5, PTP4A2, HMGA1, GLIS1, NFX1, MLX, GTF2I, TMEM165,
SWSAP1, KRTAP5-4, NR2C2, SLC26A7, TNFRSF25, GTF2E1, PRDM15, DZIP3, EVI5, ACVR2A, FAM13B, LRRC8A, CEP128, SIX2, EPN1, CLDN1, FBXO6, PRR14L, YIF1A, DZIP1L, ZNF184, DHX57, ARID4A, CCDC158, OSTN,
COMTD1, TK1, RPS19BP1, MTR, CEP162, ATP6V1H, ZDHHC15, YLPM1, EXOC3L1, VAMP7, RPH3AL, PCDH20, SENP6, MAP2K2, GLIS2, GHRHR, FYTTD1, GIGYF2, WDSUB1, ZNF276, CDH23, UBE2H, REV3L, OTUD7A, DCUN1D3,
UMAD1, HGF, DOCK9, LYST, PLEKHN1, ASAH2, LRRC10B, INTU, POT1, RBM26, SZRD1, CRAT, PNRC2, GDNF, TRAPPC3, CTXN1, DNAI7, TMEM14B, P2RX4, PCSK4, NPNT, MAST3, TMEM163, CHRDL2, RELL2,
STRA6, FBXO10, ZNF654, PLD3, TMEM273, CTLA4, BAZ2B, LY6G5B, KASH5, ZFTRAF1, GTF2H2C, ZNF213, YKT6, AHR, DYNC1H1, OCIAD1, ZUP1, GALNS, GPR18, ARMC8, WDR70, RNF44, CCNB3, STARD6, MAZ,
DALRD3, RAB42, ASB7, HEYL, LIPG, PTPRC, CD28, NBEAL1, ENPP4, PPFIBP1, BAIAP2L1, TTC39B, MGLL, WWP2, RTL9, ASAP2, MORC4, ANO10, FEM1B, IL12RB2, CRTAM, AGTR1, RMP64, CLK4, OVOL2,
RABGAP1, CDK6, CD2AP, NUTM1, MIA3, DAB2, NAA35, ADGRG6, PLXNB1, FTO, CTAGE8, MAP1LC3B, METTL13, WASHC3, GARIN4, PARVA, TTC9C, CHTF18, PRICKLE1, EML6, TNPO2, CD46, CARD9, IGF1R, CHAC2,
TPM3, INVS, PEX5, SETSIP, ANK2, VCPKMT, APEX2, NUDT19, BLOC1S5, DERL3, SEPTIN6, HSD17B6, SERTM1, RPL19, RBM42, QKI, MORC1, ABHD6, PAN3, MCM3, MAP7D2, ZNF880, SERPINA1, DCAF1, LHX4,
USP24, ADAMTSL4, STK40, DCLK1, DNPH1, STARD10, ENPEP, CNST, ZNF750, MSRB2, KLHL20, MYO3B, CDH17, PINK1, TAB3, SMG7, FAM229B, ZFC3H1, UCHL3, CLCN4, SLC25A51, DNMT3A, ARHGAP26, PARD3, KRT17,
EXO5, RPL13, KYAT1, NCOA2, ATXN7L1, STIM2, FABP9, MME, GRB7, PITPNM3, PHTF2, HEATR5B, PPFIBP2, ANKRD6, TM2D1, TIPE2, BRF1, UNC13C, INO80, IL20RB, NF1, SIGMAR1, ALDH3A2, BORCS8, TAPBPL,
MAP3K14, TNNI1, CARMIL2, CHST12, TDRD3, CFAP58, SFXN3, JMJD1C, ZNF831, CD33, FMO3, RBM4B, TTC39C, PDE4B, TUSC1, PAIP1, KPRP, PMM2, KLHL34, SMAD6, LSM14B, ATG7, CGNL1, PHOSPHO1, ARB2A,
KCTD18, TMEM117, DDIT4L, POLQ, BRCA1, RARS2, FKBP8, MED12L, DBNDD2, GBA2, SYNPO2, ABHD13, CFAP206, ATP13A3, ARRB1, POLDIP3, USP16, SLC27A4, PLA2G12B, SET, PROCA1, SH3GL3, PTPRE, CHD8, KLHL18,
STAT6, ZKSCAN1, CTCF, MANEA, LIN28B, RBM39, SLC33A1, CYTH4, RASGEF1B, PPP3CC, TIA1, C7, EPC2, QPCT, PIP5K1B, PSMC1, TPR, CLPTM1L, SEC31A, KLHDC7A, ZCCHC17, FILIP1, WBP11, CNOT4, B3GAT1,
GCLC, SP110, ATG5, POGLUT2, ELAPOR2, DCTN1, RESF1, TBC1D30, TDP1, LRRC34, EXD1, RASSF8, SLC16A12, UGT1A3, GLCCI1, BBIP1, MAX, C5AR1, MBNL1, LRRIQ1, GID8, TNF, PPARG, UROC1, ASH1L,
LITAF, KIF9, CDCA7, TEX15, POSTN, FHOD1, ME1, FBXO25, KMT2E, WDR33, EFCAB6, LPAR6, THRAP3, ZMYM2, ADGRE5, COMMD3-BMI1, S100A1, TMEM258, CCNQ, GSKIP, ALKBH6, MINDY2, RPL6, CRCP, BMI1,
SPATS2L, USP2, MED25, EYA1, BBS5, UBE2G2, SOAT1, FYN, RCBTB1, TMEM26, CTAGE9, CHURC1, LDAF1, BCAS1, NT5C3A, HTR2A, TMEM132B, DERL2, CYRIB, CCDC90B, HTT, KCNJ5, THNSL1, TRAF3IP2, GYG1,
JAZF1, TRIM40, DPYSL3, LPXN, RBM27, RSU1, SLMAP, GCNT1, DNAJC14, CSRNP1, NARS1, MRPL52, CNTN4, TRAF1, KCNJ18, KRT71, MAP1LC3B2, KIZ, CNTNAP2, LRR1, IRF4, JUP, ZNF644, DACH1, TRPM4,
CCL17, MLKL, ABT1, PHF14, ZC3H11A, ZC3H13, CCL27, RIC8B, COL20A1, TNNI3, HOXD3, SLC25A52, HIBCH, NRG2, AMN1, PXK, ZNF18, PSMD1, MEF2C, ZNF7, DYDC1, MRPS24, DNAAF3, TRIM11, KCNN1,
MAP4K5, CDKN3, ZAN, HIPK3, TMEM169, LYN, TGM7, BRCA2, DBNL, RBBP8, TOE1, SLC37A4, MSTN, RNF145, SEPTIN1, RALGDS, KCTD9, MYLK, SLC25A29, CIT, MEIKIN, AHCTF1, PDXDC2P, DTWD2, FGD1,
SCYL3, KLHL32, ZC3H11B, SLC8A1, TMEM109, BRAF, CORO2A, TRIB2, RPTN, SLC39A1, CUEDC2, ALG13, ZNF672, KCTD5, AMMECR1, OSBPL6, SH2B2, ENOX2, TLN2, EDNRA, TRIP12, RMND1, AASDH, UFD1, ZCRB1,
SEC24D, SCEL, UXS1, POLE, PKIA, AFP, IQGAP2, ABHD4, PRPF39, ST3GAL6, MAP2K7, UBL4A, KCTD7, SLC16A7, ZNF32, EBF3, QRSL1, RLIM, TGFA, ARMCX2, ISM1, DNAJC16, ATP2A3, GTF2H2C_2, CHD9,
SPIRE1, TCF4, CMTM5, GPR75, INPP4A, NFATC1, DNAJC24, SMC1B, ESPN, EWSR1, BCL7C, SAMD12, BPIFB6, PLEKHA1, CALD1, FASTKD2, DNAH10, POMC, FBXW11, ASB12, FERMT3, PLPBP, GNGT1, RPL38, GPR84,
WDR59, SACS, GPBP1, KIF11, ZNF618, ST13P5, KDM5A, POLE2, ST13, DCTPP1, LAPTM4B, C1RL, LDHB, CCNG2, SERPINB11, PAQR6, MOXD1, PLEKHA7, PTAFR, TMEM170B, SNX13, AGFG2, STRN4, MYNN, SLC12A4,
SPRED2, TGFB2, NRIP1, CST6, ARHGEF9, BTBD10, PROSER2, MUSK, OCRL, KIAA0825, SLC35A5, RAPGEF2, DICER1, ACSL6, THUMPD3, ADGRL3, VASP, LMNTD1, PIK3CA, SLITRK6, GADL1, OSBPL9, FPGT, PNPLA1, RALGPS2,
TAF1, DLG1, PIAS2, CCP110, SLC26A2, SMARCD3, ACVR1B, NDST1, RREB1, AGL, SMAP1, SYVN1, MYO9B, UTRN, FOSL2, CAPRIN2, VPS13D, RLF, WIPF1, TXNDC15, DOCK5, CREB3L4, POC1B, ZFYVE19, CLUH,
CUX2, CSNK2B, HYAL2, CADM2, ADAMTS2, CTAGE4, TECPR2, DNAJC10, NFKB2, CHRM2, SNX16, BCL6B, GMIP, ATL3, TBPL1, PBRM1, BDP1, MGAT5, CCNL2, KAT7, KRT27, SKI, ITGAE, TP53BP2, DIAPH1,
FRS2, GTF2H2, BDH1, ZNF583, SNX7, MIER1, DSEL, METTL15P1, WSCD2, RALY, HSD17B2, MYOZ3, IQCN, CYTH1, PCNX4, ZNF143, IPO8, ESR2, SLC8B1, POLR3B, CDKN1A, MSMB, BMP7, ADD3, TACC2,
TLR1, ZFP90, KANSL2, ADTRP, SLC10A7, PHTF1, CREB3, TCEA2, PID1, PTPN9, C2CD5, NEK6, SH2D2A, RAI1, PKD2, RPL27, RHOF, SRSF12, TAGLN3, PDK1, TTC1, IHO1, LDHD, GRIN1, CCDC134,
CDK2AP2, FAM107B, EEF1AKMT2, PLS3, GABPB1, NIT2, UACA, ZNF557, CYTH3, IDH1, TMEM255A, OXR1, TEX14, SLC7A14, HILPDA, CRTAP, NINJ2, GIPC3, KANK1, KLK6, HHIPL1, CLCC1, SATB2, ST13P4, RAP1GAP,
PCBP2, TESC, PPP1R18, TMEM266, CRYZL1, TMEM126A, RING1, CDS2, TSR3, ZBTB9, ZFP91, EPB41, TENT5B, SPTBN1, FKBP15, FN3KRP, LUM, TGIF2, STK10, R3HCC1L, SYTL2, ARHGAP22, SYNE1, HERC4, ACSBG1,
PIK3C3, RBPJ, OGDHL, MFAP4, ST18, SAE1, MAP1A, P2RX7, NR1H3, KIAA1217, ELMOD3, BICDL1, CIZ1, RAB3IP, CMC1, ERMARD, FAM168B, EHD4, PRELID2, EXOC1, FRYL, CDK1, EMP2, EHMT1, MIIP,
NSF, RIMS1, TCF15, FANCM, IL5RA, FAABTP, JADE1, RFNG, RPS6KA2, RPS6KA3, PLK4, KCTD6, ATL2, OSBPL5, AS3MT, TF, FBXO34, MRPL1, MFSD6, MIA2, MEF2A, L3MBTL3, BLOC1S3, ZMYND11, SPTSSA,
EPOR, PAOX, RABGGTB, ZNF263, CAPN3, TMEM51, PRR9, DENR, APLP2, NRP2, PON2, ZDHHC8, CADPS2, PTPN23, PRKAG2, STAC, DTWD1, FUBP1, NOC3L, UBE3B, KDM5C, ANKRD27, CTAGE1, ATE1, GRAMD1C,
OSBPL1A, GPR160, IVL, MLEC, SH3KBP1, MAP3K4, SIPA1L1, S100PBP, NIPSNAP3B, SGK1, ARHGEF3, DAAM1, SLAMF9, PPHLN1, PXN, PLEKHH1, EIF2B4, EDN3, AKNA, VPS8, XYLT1, ITGB1BP2, KIF2C, PMEPA1, ACOXL,
LRRFIP1, GNAI2, ALKBH5, SOSTDC1, TBC1D1, SDHD, KCNJ16, B3GNT5, GEN1, PIEZO1, GEMIN2, EPC1, PRORP, RHOU, BMP5, SAMD4A, DPF3, ZC3H4, TOR1AIP1, ASPSCR1, KIF27, ZNF638, PER2, ATP6V0A1, FBXW7,
PMEL, CCDC89, PPIE, ANKS6, INTS9, SGPL1, NR6A1, CRPPA, MATR3, HNRNPK, NME7, ROBO2, FASTKD4, TSEN15, CNOT2, PRKG2, SLIT2, XPO4, CACNA1D, TXNDC11, CIAO2A, MAMDC2, RMDN2, RBMS2, MYO1F,
ZWINT, TMEM72, PPP1R3F, MPP2, TGFBR1, ALOX5, NR5A2, REPS1, TAGAP, ARMH3, TAF1L, ZDHHC6, CCNJL, SEC31B, SYNRG, MGAT1, RPS6KA4, ZNF609, AP1M2, MOG, FAM120B, EFR3B, MPPE1, HIGD1B, ERC1,
PRKCB, JAM2, CTAGE15, EIF1AD, PFKFB3, SYNE4, OIT3, MBD4, PIK3R2, ANKRD13C, NADK2, TBC1D19, ATP2A2, RNF112, DOP1B, LONRF3, WASHC2A, PTEN, TAF5, COG6, ADK, APEX1, PCDH18, MLLT1, PHACTR4,
ATAD1, NAV3, LAS1L, SELENON, AFTPH, PPP2R5E, ETV3L, CLEC14A, TMEM209, GOLGA5, DNAJC6, SARNP, GTPBP4, FOXJ3, HMGCLL1, LRFN5, CTTN, TWIST2, TMUB2, OTX2, ANXA13, RASD2, FUZ, TWF1, ARAP1,
CUL3, AP4B1, ZCCHC10, GALC, FBXO38, MYO19, DLGAP2, MACO1, HIPK1, DHDDS, TOP2B, TTN, LAT, RASGRP3, ZNF382, PP2D1, NTRK2, SH2D5, TMEM14EP, CPSF2, MRPL14, FAM13C, CPSF7, SAXO2, ZC2HC1B,
PHF21A, RACGAP1, FNDC3B, SIGLEC6, MYH7B, CNBP, SLC17A9, GRM7, ECH1, CITED2, ANKIB1, FBXO3, CACNB3, TFG, MDM2, RFX3, MRPL55, WIF1, OSGEPL1, BBX, PHF6, GINS3, TRAK1, HNRNPF, BBOX1,
TTC33, USP54, EXTL2, RAPGEF4, ZNF800, MICAL2, STYX, ACSL1, BEGAIN, RUNDC1, KCNAB2, CENATAC, RAB27B, EVI5L, CAMTA1, NCAM1, SMIM12, LDB1, CEP57L1, CD55, YIPF7, DYSF, ALS2, MYRFL, CA9,
CTAGE6, RAB12, ARHGEF6, DSC2, TLE4, TENM1, DOK1, FCHO1, FBXW2, GRIA1, ST3GAL3, PWP2, DPP3, CCDC7, GMNN, ATF1, EIF4H, PLEKHG5, SPINT2, FUT4, CAT, TIAL1, EPS8L2, BRSK1, ADGRE2,
LRRC14, FRMD6, MTA3, NEK7, TMEM86B, ZNF605, GRHL2, SPOPL, FAM184A, OLFML2A, BCL2L13, SNX18, RASSF1, IRF5, NTMT1, CD200, NEK2, VPS37C, DGKB, KCTD19, PADI1, TOR3A, STAU2, NR2C1, WNT3A,
HTATSF1, UBE2K, PDLIM2, PPARGC1B, CUX1, TEK, SSX2IP, KCNMB1, FMNL2, PHIP, KCNA3, IDH3B, ZSCAN20, METTL15, WAC, DAGLB, ZNF558, KISS1, SCARB1, GRM8, PIK3CB, CPS1, SHPK, TPM1, KLHL30,
SOX6, BCL9, IKBKE, SFTPD, DNAJA2, DMXL1, PPP6R2, SLC2A12, ITGAL, CERS1, SCP2, PARVB, MAP9, PUM3, PTK2B, YPEL5, GPSM3, MYO6, HYCC1, HPDL, SNX1, TMEM14A, ADD1, HHIP, UGT1A4,
KCNJ12, PABIR2, PSME4, ZC3H6, N4BP2L2, PHLDB2, THOC2, GMDS, PLEKHA5, PAQR8, PPP1R3E, LMTK1, HIVEP1, ISLR2, NLN, WASHC2C, CIART, RNF135, GSTZ1, UBR5, HAUS4, ZSCAN2, TAF1B, RHEB, PSTPIP1,
PIGQ, PTPRZ1, TENT4B, PHF20L1, FOXP1, NAP1L5, ARL5A, DNAJB12, WNK1, NT5C2, KIAA1549, APC, ZBTB6, ACAD10, COPA, DAB1, ECHDC1, NECTIN3, CEP70, SLC6A14, SLC6A8, NIPSNAP3A, C2CD2, GRIA4, AP2B1,
EXOC6B, IP6K1, OCLN, PNLDC1, MVP, WBP4
